Keratosis seborrheic
Homo sapiens, Enrichr library Rare Diseases GeneRIF ARCHS4 Predictions

Set type: genes associated with a disease
Resource: https://www.ncbi.nlm.nih.gov/gene/about-generif

Genes (200):
PICALM, SERINC2, ERF, APH1A, INPPL1, LRRC59, FRMD6, CLDN1, MYOF, ADAM9, ABL1, LAMB1, AFF4, ACTN1, STK24, SLK, EMP1, MYO1E, MVP, C1R, CDC42EP1, NFE2L1, MAPKAP1, SNX9, SELENON,
PPARD, CAVIN1, CALR, GANAB, COL6A3, TMEM127, SUPT6H, MINK1, CNOT12, NIBAN2, PARVA, GPC1, CAPN1, ATP13A3, TGFBR2, MYH9, CD151, DLST, NDST1, ARHGEF5, MMP14, TRIP12, PKP3, SLC9A1, TMEM63B,
EIF4G1, IFFO2, CDC42BPB, JUP, GNG12, ITGB5, KIF13A, CLIC4, DVL3, UBE2Z, OSMR, NOP9, CDC50A, CTNNA1, CAPNS1, TLN1, TMBIM1, OSBP, KIF1C, ITGA2, PTPN11, APP, MRC2, ACTN4, FKBP9,
TPM4, MOGS, EVC, TM9SF3, SP1, SACK1G, MGAT4B, H6PD, UPF1, MICALL1, RARG, MAPKAPK2, CHPF2, ECE1, FLNB, FAM120A, MYO1D, ISY1-RAB43, FLII, FOSL2, EXT1, GNA11, ABCC1, IL6ST, HDLBP,
MAP3K6, SDC4, DSP, ATP1A1, PLXNB2, AKT1, SEC61A1, FN1, TJP2, SEPTIN10, LRP10, CAPN2, SDF4, SLC38A2, EXT2, SPSB1, EHD2, LMNA, ITGB1, INF2, TIMP2, LAD1, UBE3C, COL6A2, CHMP4B,
SDC1, JCAD, SH3PXD2A, KLF5, NACC1, P4HB, LASP1, LAMP1, CTNND1, SNX33, ATP2B4, TRIO, SLC39A7, ITPKC, TGOLN2, TEAD1, FLNA, IRF6, PLCB3, ZC3H7B, MYO1C, SH3PXD2B, LAMB2, FZD6, TRIM29,
C1S, LIMA1, NUCB1, SURF4, PXDC1, TRIP10, PALM2AKAP2, CAST, CTDSP2, SHC1, TAOK2, MLEC, CKAP4, KDM5C, LRP1, RRAS, NBL1, ANKRD52, ANO6, RAD23B, KHNYN, ZFP91, SZRD1, COL6A1, YAP1,
IL13RA1, TNS3, TFE3, CD81, KIRREL1, COL16A1, IGF2R, HEG1, PLOD1, ESYT2, SLC12A4, PERP, ITPR3, ZDHHC5, PTPRK, MYO1B, GPR107, LAMC1, CDKN2B, WDR1, CEP170B, RAB11FIP5, ARHGEF11, RRBP1, BLTP2
